Organism: Homo sapiens
Source: Alliance of Genome Resources disease annotations
Evidence codes: IAGP association of genotype and phenotype; IEA electronic annotation

Associated genes (16):
- VPS13A (vacuolar protein sorting 13 homolog A): implicated via orthology, IEA based on VPS13 (Sce)
- SAMD9L (sterile alpha motif domain containing 9 like): implicated, IAGP
- CACNA1A (calcium voltage-gated channel subunit alpha1 A): implicated via orthology, IEA based on Cacna1a (Mmu)
- L2HGDH (L-2-hydroxyglutarate dehydrogenase): implicated, IAGP PMID:24573090
- POLG (DNA polymerase gamma, catalytic subunit): implicated, IAGP PMID:20803511
- PNPLA6 (patatin like domain 6, lysophospholipase): implicated via orthology, IEA based on sws (Dme)
- VPS13C (vacuolar protein sorting 13 homolog C): implicated via orthology, IEA based on VPS13 (Sce)
- ATCAY (ATCAY kinesin light chain interacting caytaxin): implicated, IAGP PMID:14556008
- FRMD4A (FERM domain containing 4A): implicated, IAGP
- SYNE1 (spectrin repeat containing nuclear envelope protein 1): implicated, IAGP PMID:17503513
- GEMIN5 (gem nuclear organelle associated protein 5): implicated via orthology, IEA based on gemin5 (Dre)
- AARS2 (alanyl-tRNA synthetase 2, mitochondrial): implicated via orthology, IEA based on ALA1 (Sce)
- CAPRIN1 (cell cycle associated protein 1): implicated, IAGP
- PNPLA7 (patatin like domain 7, lysophospholipase): implicated via orthology, IEA based on sws (Dme)
- RPGRIP1L (RPGRIP1 like): implicated, IAGP PMID:17558409
- AARS1 (alanyl-tRNA synthetase 1): implicated via orthology, IEA based on ALA1 (Sce)

Further genes annotated to more specific terms (162):
MME, TP63, BRF1, PDYN, KCND3, TUBB3, ZFHX2, TRPC3, TTBK2, TBP, SLC9A1, KARS1, ATXN1L, ITM2B, TBPL1, WWOX, CA8, ATR, ELOVL5, SNX13, ATXN3L, ANKFY1, SPTBN4, FXN, TBPL2,
MSTO1, ATXN8, VPS11, TMEM240, NPTX1, TUBB4A, KCNC3, SLC1A7, TUBB1, ZFHX4, ATXN2L, COQ8B, COQ8A, TUBB2B, IFNG, THG1L, CAMTA1, TUBB, SACS, SLC1A5, WDR81, PRDX3, SLC1A1, RERE, PNKP,
TPP1, SNX14, UBA5, VLDLR, TUBB4B, ITPR3, ITPR1, ATXN7, EEF2, ATG5, FGF14, RNF216, BECN1, BIK, NOP56, ATXN8OS, SNX25, PITRM1, S100B, ATXN3, GFPT2, ATP8A2, CWF19L1, BAK1, SPTBN2,
ANO10, SPTB, THAP11, SLC1A6, IFT140, MRE11, CACNA1G, TP53, TUBB8B, AFG3L2, GFPT1, POLR3B, SCYL1, VPS13D, ATG7, CACNA1E, AGTR1, SIL1, FAT2, UFM1, DNAJC19, TTPA, ZFHX3, ITPR2, COA7,
TH, TDP2, SPTBN1, PLD3, PPP2R2A, STUB1, BEAN1, ATM, ATXN10, MT-ATP6, SLC1A3, PCNA, SLC1A4, PPP2R2C, ELOVL4, PRKCG, DNMT1, ATXN7L2, SYT14, HSPA8, HDAC4, TUBB2A, PNPT1, GDAP2, TP73,
PIK3R5, CACNB4, TUBB8, GRM1, DAB1, APTX, SLC18A2, PPP2R2B, XRCC1, MT-ND1, IL6, SETX, CCDC88C, HSPA2, ATXN2, PUM1, ATN1, TUBB6, RFC1, VWA3B, ATXN1, SKOR2, RNU12, TARDBP, TGM6,
CACNA1B, PMPCA, RUBCN, RAB3A, ATXN7L1, PPP2R2D, TWNK, VPS41, IL2, TDP1, BAX, GRID2

Disease: cerebellar ataxia
A hereditary ataxia that is characterized by ataxia originating in the cerebellum.
Identifier: DOID:0050753
Synonyms: adiadochokinesis; cerebellar ataxias; Cerebellar Dysmetria; Cerebellar Hemiataxia; Cerebellar Incoordination; Cerebellar Incoordinations
Parent terms: is a hereditary ataxia; is a Spinocerebellar Ataxias
Child terms with annotated genes: autosomal recessive cerebellar ataxia (81); episodic ataxia type 5 (1); episodic ataxia type 6 (6); hypomyelinating leukodystrophy 8 (1); ITM2B-related cerebral amyloid angiopathy 2 (1); cerebellar ataxia, neuropathy, and vestibular areflexia syndrome (1); mitochondrial myopathy and ataxia (1); cerebellofaciodental syndrome (1); 3-methylglutaconic aciduria type 5 (1); short-rib thoracic dysplasia 9 with or without polydactyly (1); familial hemiplegic migraine 1 (3); Gillespie syndrome (1); Gordon Holmes syndrome (3); autosomal dominant cerebellar ataxia (73)
